# negative regulation of alpha-beta T cell proliferation

Organism: Rattus norvegicus
Source: Gene Ontology annotations
Aspect: biological process
Evidence codes: ISO sequence orthology

Any process that stops, prevents, or reduces the frequency, rate or extent of alpha-beta T cell proliferation.

Genes annotated directly: acts upstream of or within, ISO (4):
Btla, Cblb, Itch, Tnfrsf14

Further genes annotated to more specific terms (11):
- Arg2 (arginase 2)
- Cd274 (CD274 molecule)
- Cd44 (CD44 molecule)
- Lgals5 (galectin 5)
- Lgals9 (galectin 9)
- Slc4a2 (solute carrier family 4 member 2)
- Tarm1 (T cell-interacting, activating receptor on myeloid cells 1)
- Twsg1 (twisted gastrulation BMP signaling modulator 1)
- Vsir (V-set immunoregulatory receptor)
- Xcl1 (X-C motif chemokine ligand 1)
- Zbtb7b (zinc finger and BTB domain containing 7B)

Identifier: GO:0046642
Synonyms: down regulation of alpha-beta T cell proliferation; down-regulation of alpha-beta T cell proliferation; downregulation of alpha-beta T cell proliferation; negative regulation of alpha-beta T lymphocyte proliferation; negative regulation of alpha-beta T-cell proliferation; negative regulation of alpha-beta T-lymphocyte proliferation
Parent terms: is a negative regulation of T cell proliferation; is a negative regulation of alpha-beta T cell activation; is a regulation of alpha-beta T cell proliferation
Regulates: negatively regulates alpha-beta T cell proliferation
Child terms with annotated genes: negative regulation of NK T cell proliferation (1); negative regulation of CD4-positive, alpha-beta T cell proliferation (9); negative regulation of CD8-positive, alpha-beta T cell proliferation (2)
